Organism: Homo sapiens
Source: ChEA3 tissue library, muscle
Content: genes co-expressed with the factor in samples of this tissue

Co-expressed genes (300):
ZIC3 PLAC1 HOXD13 ZIC2 ZIC5 CDX2 HOXB9 RBM11 CDT1 HNRNPA1 RPS2 HOXD11 BARHL2 CDC7 CKMT1B SEPTIN3 HOXD10 SPDYC NMU RP5-862P8.2 CRYGD RNF138 CKMT1A CDC25A NKX2-8
MNX1 EXO1 RPS4X HMX2 HOXB8 DUSP9 RAC3 BEND4 TOMM20 LBR BEX5 SMIM45 FANCI CAMKV PRDM13 RFC5 RFC3 RRM2P3 MAP7D2 NUDT10 DSG2 MAD2L1 CLPSL2 NKX2-4 RNASEH2A
DLX4 GSTM3P1 NKX2-2 SLC7A3 MZT1 NKX2-1 CSNK1E RDM1 LIN28B SYNGR4 SCML2 CDCA7 RADX MIS18A DMBX1 NUP205 DTL KLRG2 SLAIN1 PRSS16 RRP1B FOXG1 EEF1G FAM89A GLA
CDC6 RP11-819M15.2 SP9 RMI2 DNMT3B FOXA3 DHFR EDARADD THOC3 NUP62CL GFI1 NUP210 FANCA FOXB1 PARP1 LMX1B SFTA3 NHLH2 YWHAE RAD54L RFC2 PDX1 CALCB CDK1 IRS4
FOXC1 SNRPB CDC45 RPL36A RP6-24A23.6 HMGN1 UTF1 BLM PHGDH BCOR TIMELESS FBL HPRT1 ASF1B CENPH AP000936.1 NCAPG2 MYBL2 TCOF1 MYT1 PMAIP1 FANCD2 MCM2 AGBL5 HMGN2
MCM3 PTGES3 RPL4 CCT4 CNOT6 RP11-423H2.1 CDK2 TUBB2B SMARCD1 CARMIL3 GLO1 PRELID1P1 SULT4A1 AGK MCM4 CDCA5 GLB1L2 SHISA8 NUP133 AC007919.18 USP1 TICRR EN2 SRP9 NR5A1
SMC1A H2BW1 RHOV NKRF JPT2 JAKMIP1 KHDRBS1 SNX10 UPF3B E2F6P4 HDAC1 ARHGAP19 RPL7A MAGEB2 HBQ1 NCAPD3 F12 RAD51AP1 HEY1 OLIG2 DCLRE1A POLD1 GPR27 ZBTB33 FANCG
AC091654.7 PAX2 RUMY4 RPL8 ZWINT GRID2IP CHTF18 ARF1 ESPL1 H1-0 GINS1 HAUS6 CBY2 HMGN1P35 FBXO5 TP73 PKMYT1 SSRP1 RP11-746P2.3 RPSA PHF21B PYGL PCNA CBX2 GMNN
LIG1 RPS6KA1 SPIN4 MAPK8IP2 ALG6 DONSON NEMP1 GRK6 PHF6 ESX1 RBBP4 PKN3 RPL39 SNRPA DARS2 KCNK5 PAICS XRCC6 BORA CASP2 E2F2 MSH2 SLC27A2 GTPBP3 HOXA1
PRPS1 EME1 TP53 RUMY2 LARGE2 BEX2 RCC2 RAB6D ANKRD34B MCM10 RPS3A ZNF503 BLMH EFNA2 TROAP SLC18B1 PRIM1 PRR14 FOXRED2 AURKB KIF5C TLE3 RECQL4 KCNQ2 MSH6
ZCCHC12 ASNS GEMIN4 NUSAP1 PABIR2 CD19 CAMSAP3 RFC4 COCH MCM6 DDX12P MAD2L2 FEN1 CA8 PACC1 TLX1 SFXN1 PRSS30P RPS7 SMARCC1 CCDC117 DLL3 RPL5 TMEM106C RP11-889L3.4
MCM7 SERBP1 NCAPH GPRASP2 ATP12A ENTREP2 ERO1B RBBP7 CRYGFP NT5C3B NUP160 AD000091.3 RHBDL3 GAD1 RP11-22B23.1 PRC1 PPP1R8 UBA2 POLA2 FAM199X ZNF24 SPINK2 HOXB6 NUCKS1 C2orf72

Transcription factor: HMX1 (H6 family homeobox 1)
